# regulation of pentose-phosphate shunt

Organism: Gallus gallus
Source: Gene Ontology annotations
Aspect: biological process
Evidence codes: IBA biological aspect of ancestor

Any process that modulates the frequency, rate or extent of the pentose-phosphate shunt, the process in which glucose is oxidized, coupled to NADPH synthesis.

Genes annotated directly (1):
- TIGAR (TP53 induced glycolysis regulatory phosphatase): involved in, IBA

Further genes annotated to more specific terms (1):
ALDOB

Identifier: GO:0043456
Synonyms: regulation of pentose phosphate pathway; regulation of pentose phosphate shunt; regulation of pentose-phosphate pathway
Parent terms: is a regulation of generation of precursor metabolites and energy; is a regulation of carbohydrate catabolic process; is a regulation of NADP metabolic process
Regulates: regulates pentose-phosphate shunt
Child terms with annotated genes: negative regulation of pentose-phosphate shunt (1)
